Organism: Homo sapiens
Source: Enrichr library Rare Diseases GeneRIF ARCHS4 Predictions
Set type: genes associated with a disease
Resource: https://www.ncbi.nlm.nih.gov/gene/about-generif

Genes (200):
CANX, INCENP, EIF4G1, G3BP2, DHX37, MSN, POM121, STK26, STT3B, ACIN1, TOP2B, SF3B1, DDB1, MAML1, PRPF19, PTBP1, FAM120A, CPSF7, UBQLN1, BTAF1, EP300, SP3, BIRC6, PTAR1, HNRNPC,
PLCG1, SMCR8, SUPT6H, LMNB1, MACF1, IPO7, NUFIP2, KIF5B, BLTP2, HNRNPA3, CLTC, SMG5, PIP5K1A, SNRNP200, NONO, MYH9, SMG1, EIF4B, CAPRIN1, UBR4, ABCC1, ILF3, NCAPD2, CUL3, EIF4A1,
MDN1, MED13L, HNRNPL, ANAPC1, VCP, ZNF207, HNRNPA0, NSD1, SRSF1, SF3B3, TASOR2, EEF2, PRPF8, AP2B1, WAPL, PPP4R3A, ASCC3, RBM12, ZKSCAN8, SCAF8, ATF6, UPF1, ZDHHC20, TMPO, KAT6A,
CHD4, NOTCH2, PDS5A, GTF2I, KDM2A, POLR2A, EEF1G, ADAR, PHRF1, SEC16A, TCF20, KDM3B, PBX2, ZC3H11A, DDX3X, IPO5, CHERP, HTT, SMARCD1, HNRNPK, NUP210, CMTR1, RNF169, SRCAP, EIF4G2,
MED12, OGT, ESYT2, UBTF, GCN1, CCAR2, SP1, CBL, ZBED4, HEATR1, TPBG, LRPPRC, RANBP2, HUWE1, NOP9, USP7, RAD23B, FBXL19, FLNA, XPOT, EIF4H, HCFC1, SMG7, DDX39B, XPO1,
ACTR2, GATAD2A, NUP98, U2AF2, HNRNPUL1, TRAPPC10, CAD, USP24, TCF3, MED13, TNKS2, SF1, DHX9, PPP6R1, UBP1, PRRC2B, KDM5C, GTF3C1, IQGAP1, TNPO1, SMARCA5, MTA2, G3BP1, UGGT1, KPNB1,
PANK3, PRKDC, SRRM2, DIDO1, SEPTIN9, TOPBP1, NUP153, NUP188, RCC2, AFF4, ANKRD52, ISY1-RAB43, MKI67, WNK1, LDB1, PCNX1, TRIM28, PRRC2A, KHSRP, HNRNPA1, EIF3B, GANAB, NUP205, CNOT1, WDR1,
DDX17, DCAF15, ATXN1L, FAM168B, ADAM17, NSD2, CABIN1, LMNB2, UBR5, UBAP2L, ICE1, NR2C2, ATP11B, HNRNPU, FUBP1, TRIP12, ASXL1, TRRAP, OSBPL8, CDK6, SENP3, SFPQ, UBA1, MYBBP1A, DHX15

Set: Brooke-Spiegler syndrome
